Highly expressed in Mesoderm precursor derived
Homo sapiens, miEAA, Cellular miRNAome Highly expressed mature

microRNAs (5):
- hsa-miR-92a-3p
- hsa-miR-302a-3p
- hsa-miR-92b-3p
- hsa-miR-302d-3p
- hsa-miR-302a-5p
